# ZKSCAN8 (zinc finger with KRAB and SCAN domains 8)

Organism: Homo sapiens
Source: ChEA3 tissue library, retina
Content: genes co-expressed with the factor in samples of this tissue

Co-expressed genes (300):
MLLT10 RNF38 POGZ USP42 RCOR3 DCP1A PHF10 ZNF318 TRIM52 USP49 UBXN2B UBN2 CNOT6 DHX36 KMT2E NR2C1 UBXN7 PLEKHA8 PRPF38A ZKSCAN1 DMTF1 EMSY GOLGA6L9 KIAA0408 LATS1
GLCCI1 SENP7 NR2C2 ZBED5 MSL2 ZNF605 PNISR FBXO11 TNKS SMG7 DACH1 NSD3 SUPT7L DCAF17 GSK3B MRPS31P5 GTF2I NREP SETD5 ZNF154 KMT5B FNBP4 C2orf68 PAPOLG PRP4K
RSRC2 FAM117B SNAPC3 RPRD2 CCDC82 SLC25A36 HNRNPDL RBM33 MARCHF6 RFX7 TET3 CBLB EPC2 SRSF12 YLPM1 RP3-403A15.5 ZNF397 ZNF512 CCT6A3P BICD1 RAB2B NBPF12 DDHD2 SUPT20H ZNF641
EPM2AIP1 TRMT13 ZFP62 ZSCAN9 CXXC4 TIA1 TRIM33 PBRM1 KIAA1958 TRIM44 PDE7A ZNF117 CCNT2 RABL2A H3-3A BACH2 SRRM4 EPC1 WSB1 ARMCX4 ZC3H11A SESTD1 PBX1 VASH2 MDC1
ARHGEF7 RNPC3 SEC61A2 ZNF84 FAM184A TSTD2 AUTS2 ZNF608 NKTR PARP6 HNRNPA3 MTX3 MYEF2 SRSF10 ZNF22 SEMA6A SF3B1 FAM76B RBPJ ZNF33B DNAJC8P1 FNBP1L ZMAT1 SULT1C4 CCDC14
SMARCAD1 PHC1 UBA5 DAAM1 RRN3P1 WAC KAT6A TTC14 GTF2IP1 INTS8 CNOT4 MAPK8 SREK1 SRSF11 CEP95 TRIM24 SCN3B SEMA6D AGAP4 NRCAM TUBE1 XPR1 KLHL23 NCBP3 FUT9
ZDHHC17 TSC1 ZKSCAN2 SFPQ ANKRD10 CELF2 ZKSCAN7 CARD8 C9orf72 UBE2Q2P2 PAN3 PUM2 ZNF776 PRDM2 CCDC112 AC007386.3 C2CD5 ZC3H13 TOX3 SCML2P2 NAA16 CLK1 OARD1 FOXJ3 SLC4A8
BCL9 KAT6B CREB1 SH3YL1 MEAF6 PTCH1 ZNF589 RBM48 RAD21 CHTOP ZNF711 MBTD1 SLC25A27 RP11-266L9.6 CD200 ATF2 TRIM71 GTF2IP4 TUBGCP4 YTHDC1 MAP3K7 RP11-141C7.3 CCDC39 RBM8A HNRNPH1
CNOT2 FUBP1 MED28 NSUN6 PTPRO ZBTB26 ATF7IP KIDINS220 RBBP4 ANAPC4 RBM25 WDR19 CRACD PRKAB2 PTMA CBFA2T3 SECISBP2 NHLRC3 ZNF354C ARK2C MTF2 ARGLU1 MTERF4 LDLRAD3 NUDT3
C14orf39 TMEM169 GRIA2 ZNF83 SETBP1 MYSM1 NCAM1 MASP2 TFCP2 ZSCAN29 GPM6A PRKAR2B RNF144A PRPF39 GATAD2B RBM5 LUC7L3 PCGF3 HNRNPU AHSA2P ZSWIM5 EIF4G2 ADGRL2 CCNI USP6NL
RP11-213G2.5 MATR3 SRGAP3 SCRN3 GPATCH2L DCAF8 DPY19L3 ZBTB39 TRMT10B RALGPS1 TM2D3 ZSCAN12 ROBO2 CAMSAP2 PHF21A ZNF738 MAP1B MOB3B GSE1 PPP1R21 ARID1A MEX3A KDM3A ZNF532 PAPOLA
PURG RBM6 NEK3 CNTRL SNRPGP10 WDR48 CECR2 ERV3-1 TOX FBXO25 ZIC3 PRRC2C ADAM22 YPEL1 SSBP3 KLF12 PAXBP1 EPB41 IKZF4 OGA ZNF662 KHDC4 NOVA2 IQCB1 TMEM170B
